# ZNF511 (zinc finger protein 511)

Organism: Homo sapiens
Source: ChEA3 tissue library, endocrine glands
Content: genes co-expressed with the factor in samples of this tissue

Co-expressed genes (300):
PMF1, PSMD13, SUMO1, LSM2, TIMCC, CHRAC1, GPS1, RPUSD1, NSA2, ADISSP, CCDC85B, RP11-134F2.8, PSMA4, FUNDC1, NAA10, SMIM29, COMMD5, PDE6D, PSMA3, SSBP4, PSMD4, HGH1, ITPA, MFF, ATP5PO,
SMARCB1, NR2C2AP, PSMC3, PSMC1P2, MRPL13, THOC7, NT5DC2, NRM, XKR8, BACC1, ATP5IF1, NPM1P6, TBL3, GPATCH4, EIF4A1P2, NT5C, ESD, SARS2, FKBP3, MAIP1, FXYD5, PYCR3, SIGMAR1, PCMT1, DCTPP1,
RPL5P18, CDK5, LIPT2, RRP9, RPL23AP37, PAXX, CTD-2270N23.1, CASP6, PDCL3, CDK5RAP1, CUEDC2, PSMB4, COIL, SLC39A3, HMGN1, RPL29, GPAA1, TMEM179B, PPP1CA, UBTD1, SART1, NRSN2, EIF4A1P4, TSEN15, RPL27AP5,
PUF60, SLC52A2, LSM4, MRPL38, PPIL1, XRCC6P2, EIF3I, ATIC, GNG10, SLC39A4, RP1-241P17.4, CLYBL, FGFBP3, PLP2, TAX1BP3, HSPA8P8, CACYBP, NDUFB9, CCT6A, SLC2A4RG, NUDT2, MRPL15, LDHB, DUT, REEP4,
CLIC1, ARPC3, EMC2, MRPL20, RP11-550F7.1, SFT2D1, MRPL45, NUTF2, BCL7B, CWC27, GYG1P3, RAN, BEX4, SMYD5, MRPL16, SF3B4, C6orf136, TPD52L2, TIMM23, SRI, TPRA1, PSMB1, ACTL6A, ELFN1, PSPHP1,
RPL14, SSNA1, ARMC6, MRPL28, PYM1, PPIA, S1PR5, RTF2, TMEM14C, MCRS1, CSK, PHF19, BCKDK, ARPC5L, NMRAL1, PMPCA, ZMYND19, TMEM186, MYL6P2, RHEBP2, RWDD4P2, TMEM250, DDX41, ALG3, RPS3AP12,
SSBP3, ZWINT, RP11-200A13.2, RPS10-NUDT3, DARS1, LDHA, WDR18, ISCA2, UQCC2, BORCS8-MEF2B, CHD1L, RPL6, ARPC4, FKBPL, DNAJC30, LTV1, RPL19, DPAGT1, SNRPEP2, SNRPFP1, CLNS1A, PSMC1P1, SMS, MAD2L1, RAB9B,
TLCD1, AGPAT2, MLF2, RP11-334L9.1, CIAPIN1, MRPL9, SEC61B, EEF1E1, CHMP2A, STK24P1, NPM1P46, UXS1, VPS25, C1QL1, LFNG, CENPT, CGB8, NDUFC2, ACTB, AUP1, TMEM242, ATP23, TCP1, CKLF, GEMIN7,
SLC25A28, VPS29, APOBEC3C, TP53I3, AC005077.14, ITGB1BP1, HMGB1, CCDC106, DNLZ, RP11-214N16.2, RP11-462L8.2, RP11-534L20.4, PYCR2, AHCY, METAP1, ATP1B3, SAP18, BTF3, RP13-228J13.5, PRDX6, DRAP1, SLC5A6, SH3GL1, GGACT, INO80B-WBP1,
RPL21P11, NDUFAF2, MRPL21, HARS2, TXN, TPMTP1, AC083899.3, RIPK2, MT-CO1, SHISA3, RP4-539M6.19, POGLUT2, UBE2E2, TAGLN2, TMEM203, UBL4A, UTP18, SSBP1, C1orf226, RPL7, RNPEP, TIMP1, CCT3, CDK9, ACAT2,
SUB1, GLOD4, KGD4, MRPS27, TXNDC9, RPL23AP97, RP11-113C12.2, HNRNPA1P10, AGPAT1, HMGB1P31, CHCHD4, MCAT, USB1, NELFB, FBXL9P, ERP44, RGS19, DNAJC15, TMEM50A, RP4-545C24.5, SIM1, FDX2, RNPS1, POLR2J, CDCA8,
TSPO, GTPBP6, DBIL5P, MZT1, VPS28, PEF1, ACD, TMEM106C, TIPRL, SCRN2, RBCK1, RP11-558O12.1, PSME3IP1, MRPL58, NECTIN1, RP11-109L13.1, PPCDC, RPL8, NDUFB10, DTD1, C20orf96, RUSC1, GAPDHP69, GJD4, RP11-465N4.2
